Organism: Xenopus tropicalis
Source: Alliance of Genome Resources disease annotations
Evidence codes: IEA electronic annotation

Associated genes (2):
- slc6a2 (solute carrier family 6 member 2): implicated via orthology, IEA based on DAT (Dme)
- slc6a3 (solute carrier family 6 (neurotransmitter transporter), member 3): implicated via orthology, IEA based on DAT (Dme), SLC6A3 (Hsa)

Disease: classic dopamine transporter deficiency syndrome
A dopamine transporter deficiency syndrome characterized by infantile onset of chorea, dystonia, ballismus, and orolingual dyskinesia followed by progressive parkinsonism-dystonia that has material basis in homozygous or compound heterozygous mutation in the SLC6A3 gene on chromosome 5p15.33. Another distinct feature is an elevated homovanillic acid to hydroxyindoleacetic acid ratio in cerebrospinal fluid.
Identifier: DOID:0070489
Synonyms: classic DTDS; infantile parkinsonism-dystonia 1; PKDYS1
Parent terms: is a autosomal recessive disease; is a dopamine transporter deficiency syndrome
